# negative regulation of catabolic process

Organism: Homo sapiens
Source: Harmonizome dataset GO Biological Process Annotations 2023
Set type: biological process
Association: gene-biological process associations from curated gene annotations
Measurement: association by literature curation

Any process that stops, prevents, or reduces the frequency, rate or extent of the chemical reactions and pathways resulting in the breakdown of substances. (Gene Ontology, GO_0009895)

Genes (73):
HMGCR, ACTN3, RPS7, PPARA, SF3B3, SIRT2, HIPK2, PRKCG, MAD2L1, PML, SNX12, PIN1, ADRA2A, PHB1, RILP, FLCN, SGTA, AZIN2, TAF1, TRIM40, HDAC4, BANP, CSNK2A2, ZDHHC7, TIGAR,
ATRAID, NUPR1, ADGRB1, RPL11, GIT1, HCAR2, FMN2, IRAK3, FLNA, HFE, TNF, NQO1, AZIN1, CST3, IL1B, APOA2, CIDEC, EGFR, RPL17, MAD2L2, CBFA2T3, SERPINB12, MDM4, NELL1, CIDEA,
DAB2IP, CYP51A1, NCOR1, APOC3, SNX3, QRICH2, RPL5, ALK, CDK5RAP3, PRKAA1, PHF20L1, INS, PDCL3, RIC1, FBP1, RGP1, AGAP2, TRIM39, APOC1, PDE3B, BSCL2, SIRT6, CSNK2A1

Link: http://amigo.geneontology.org/amigo/term/GO_0009895
